Organism: Homo sapiens
Source: Probes & Drugs

Targets (7):
- ALDH1A1 (aldehyde dehydrogenase 1 family member A1): biochemical pActivity 4.6
- AMPC: biochemical pActivity 4.0
- HPGD (15-hydroxyprostaglandin dehydrogenase): biochemical pActivity 4.65
- HSD17B10 (hydroxysteroid 17-beta dehydrogenase 10): biochemical pActivity 4.5
- KDM4E (lysine demethylase 4E): biochemical pActivity 4.55
- RCE1 (Ras converting CAAX endopeptidase 1): biochemical pActivity 4.01
- ZMPSTE24 (zinc metallopeptidase STE24): biochemical pActivity 5.8

Compound: PD232262
